Structure: ADAL
Species: Caenorhabditis elegans
Database: Alliance of Genome Resources curated wild-type expression
Description: Ring interneuron
Identifier: WBbt:0004013
Parent terms: is a head neuron; is a ADA; is a embryonic cell

Genes expressed here (42):
- dkf-2 (Serine/threonine-protein kinase dkf-2): (Nematoda Life Stage, in situ reporter) PMID:19671928
- ceh-48 (One cut domain family member): (L4 larva Ce, in situ reporter) PMID:32814896
- sri-1 (Serpentine Receptor, class H): (Nematoda Life Stage, in situ reporter) PMID:29293491
- che-7 (Innexin): (Nematoda Life Stage, in situ reporter) PMID:19621339
- ceh-38 (Homeobox protein ceh-38;One cut domain family member): (L4 larva Ce, in situ reporter) PMID:32814896
- dop-5 (G-protein coupled receptors family 1 profile domain-containing protein): (Nematoda Life Stage, in situ reporter) PMID:27984591
- ceh-14 (LIM/homeobox protein ceh-14): (L4 larva Ce, in situ reporter) PMID:32814896
- flp-7 (TPMQRSSMVRF-amide 2): (Nematoda Life Stage, in situ reporter) PMID:33378642
- ceh-74 (Homeobox domain-containing protein): (L4 larva Ce, in situ reporter) PMID:32814896
- vab-7 (Homeobox protein vab-7): (L4 larva Ce, expression assay) PMID:32814896
- eat-4 (Major facilitator superfamily (MFS) profile domain-containing protein;putative vesicular glutamate transporter eat-4): (Nematoda Life Stage, in situ reporter) PMID:33378642; (Nematoda Life Stage, in situ reporter) PMID:24243022; 1 more
- ceh-18 (Homeobox protein ceh-18;POU domain protein): (L4 larva Ce, in situ reporter) PMID:32814896
- ceh-41 (Homeobox domain-containing protein): (L4 larva Ce, in situ reporter) PMID:32814896
- glr-4 (GLutamate Receptor family (AMPA)): (Nematoda Life Stage, in situ reporter) PMID:33378642
- ceh-30 (Homeobox protein ceh-30): (L4 larva Ce, in situ reporter) PMID:32814896
- ceh-39 (Homeobox protein ceh-39): (L4 larva Ce, in situ reporter) PMID:32814896
- cam-1 (Tyrosine-protein kinase receptor cam-1): (Nematoda Life Stage, in situ reporter) PMID:10556063
- ncr-1 (NPC intracellular cholesterol transporter 1 homolog 1): (Nematoda Life Stage, in situ reporter) PMID:15509773
- srb-16 (Serpentine receptor class beta-16): (Nematoda Life Stage, expression assay) PMID:28662030
- pdf-1 (Pigment dispersing factor homolog pdf-1): (Nematoda Life Stage, in situ reporter) PMID:19686386
- unc-62 (Homeobox protein unc-62): (L4 larva Ce, in situ reporter) PMID:32814896
- ceh-82 (Homeobox domain-containing protein): (L4 larva Ce, in situ reporter) PMID:32814896
- flp-26 (GGAGEPLAFSPDMLSLRF-amide): (Nematoda Life Stage, in situ reporter) PMID:33378642
- ceh-58 (Homeobox domain-containing protein): (L4 larva Ce, expression assay) PMID:32814896
- ceh-20 (Homeobox protein ceh-20): (L4 larva Ce, expression assay) PMID:32814896
- srab-12 (Serpentine Receptor, class AB (class A-like)): (Nematoda Life Stage, in situ reporter) PMID:15618405
- frpr-7 (G-protein coupled receptors family 1 profile domain-containing protein): (Nematoda Life Stage, in situ reporter) PMID:30392795
- ceh-21 (Homeobox protein ceh-21): (L4 larva Ce, in situ reporter) PMID:32814896
- mgl-2 (G-protein coupled receptors family 3 profile domain-containing protein): (Nematoda Life Stage, in situ reporter) PMID:31015396
- lin-41 (Protein lin-41): (Nematoda Life Stage, expression assay) PMID:35622497
- npr-6 (G-protein coupled receptors family 1 profile domain-containing protein): (Nematoda Life Stage, in situ reporter) PMID:30392795
- ceh-89 (Homeodomain-only protein): (L4 larva Ce, expression assay) PMID:32814896
- acr-5 (Acetylcholine receptor subunit alpha-type acr-5): (Nematoda Life Stage, in situ reporter) PMID:33378642
- unc-9 (Innexin;Innexin unc-9): (Nematoda Life Stage, in situ reporter) PMID:19621339
- ceh-44 (Homeobox protein cut-like ceh-44): (L4 larva Ce, expression assay) PMID:32814896
- ceh-100 (Homeobox domain-containing protein): (L4 larva Ce, expression assay) PMID:32814896
- ceh-88 (Homeobox domain-containing protein): (L4 larva Ce, in situ reporter) PMID:32814896
- sri-18 (Serpentine Receptor, class T): (Nematoda Life Stage, in situ reporter) PMID:29293491
- unc-86 (Transcription factor unc-86): (Nematoda Life Stage, immunohistochemistry) PMID:2257628; (Nematoda Life Stage, in situ reporter) PMID:33378642; 1 more
- inx-19 (Innexin-19): (Nematoda Life Stage, in situ reporter) PMID:17512411; (Nematoda Life Stage, in situ reporter) PMID:23093425
- zag-1 (Zinc finger E-box-binding homeobox protein zag-1): (L4 larva Ce, in situ reporter) PMID:32814896
- glr-8 (Ionotropic glutamate receptor L-glutamate and glycine-binding domain-containing protein): (Nematoda Life Stage, in situ reporter) PMID:33378642
